Organism: Xenopus laevis
Source: Xenbase phenotype annotations

Genes whose perturbation gives this phenotype (2):
- celf1.L (CUGBP Elav-like family member 1 L homeolog): morpholino injection PMID:27144987
- celf1.S (CUGBP Elav-like family member 1 S homeolog): morpholino injection PMID:27144987

Phenotype: abnormal left atrium
Abnormality of left atrium.
Identifier: XPO:0100200
Synonyms: abnormality of left atrium
